Organism: Homo sapiens
Source: Enrichr library lncHUB lncRNA Co-Expression
Set type: genes whose expression correlates most with the named gene across public RNA-seq samples
Resource: https://amp.pharm.mssm.edu/lnchub/

Genes (100):
ABHD14A ACAP1 ACSF3 AIP ALKBH4 ARIH2OS ARL6IP4 ARMC5 BBIP1 C10orf143 C11orf68 C14orf93 C16orf86 CARMIL2 CFAP410 CHMP6 CLCN7 CUEDC2 CUTA DBP DET1 DNAJC30 DNAJC4 DTNBP1 DUSP28
ELP6 FAM53B FAM78A FBXL9P GABARAP GAL3ST3 GMFG GPSM3 GYPC HEXIM2 HHEX HPS1 INO80B-WBP1 INPP5K ISCA2 KAT5 LIMD2 LRCH4 LRMDA LURAP1 MAP2K5 MDP1 MPV17 MXD4 NAA80
NAT14 NDUFAF3 NINJ1 NPM2 NUDT18 OR2W3 ORAI2 PDCD4 PEX39 PFDN5 PHF1 POLL PPM1M RILPL2 RIMBP3C RING1 RNASEH2B RNASEH2C RNASEK RNASEK-C17orf49 RTL5 SEPTIN1 SERGEF SGF29 SLC25A45
SMIM1 SNHG32 SPAG7 TBC1D10C TG TMEM243 TOE1 TRAPPC12 TSHR TZMP1 UBL7 UBXN1 UROS USP20 USP51 VPS11 VPS18 WBP1 WDR25 WDR86 ZBED2 ZC3H10 ZFAND2B ZNF346 ZNF671

Gene set: PDCD4-AS1
